combined oxidative phosphorylation deficiency 39
Saccharomyces cerevisiae S288C, Alliance of Genome Resources disease annotations

A combined oxidative phosphorylation deficiency that has material basis in homozygous or compound heterozygous mutation in the GFM2 gene on chromosome 5q13.3.

Identifier: DOID:0111475
Synonyms: COXPD39; GFM2-RELATED CONDITION
Parent terms: is a autosomal recessive disease; is a combined oxidative phosphorylation deficiency
Evidence codes: IEA electronic annotation

Associated genes (1):
- MEF2 (mitochondrial elongation factor MEF2): implicated via orthology, IEA based on GFM2 (Hsa)
